Gene set: phagosome maturation involved in apoptotic cell clearance (GO:0090386)
Species: Caenorhabditis elegans
Database: WormEnrichr library Coexpression Predicted GO Biological Process 2018
Set type: genes predicted for the term from their co-expression with genes already linked to it

Genes (165):
lgc-39, gsp-1, tbc-8, let-60, bath-44, cdka-1, skn-1, cab-1, ags-3, egl-10, egl-21, daf-5, clp-4, dyn-1, lgc-56, unc-18, plin-1, qui-1, arl-8, daf-1, let-526, fbxl-1, cap-1, ptl-1, ulp-4,
arx-6, hxk-1, clic-1, unc-10, etr-1, cebp-1, ida-1, unc-84, sgt-1, unc-108, eat-4, lgg-2, unc-34, ftt-2, hlh-30, tax-6, ksr-1, lgc-46, rimb-1, wip-1, ptp-3, rml-1, rab-3, ipla-2, zip-9,
rab-8, egl-3, apb-1, odr-10, sqst-1, C24A8.6, unc-57, unc-94, unc-64, csnk-1, zag-1, gpb-1, tli-1, vhp-1, atg-18, gid-2, rsks-1, csk-1, Y82E9BR.14, ctns-1, ric-7, mgl-2, ncx-4, scrm-1, zip-2,
plpp-1.1, cdc-14, unc-11, F18H3.4, F54C9.7, ubc-20, daf-16, zfp-1, dkf-2, egl-8, M03C11.1, rme-4, aex-3, rap-2, cit-1.2, olrn-1, hda-4, ehs-1, C18B2.4, zfh-2, ckr-2, camt-1, ubc-21, acl-14, drap-1,
unc-60, unc-16, dgk-1, mvk-1, F21D12.3, daf-3, unc-103, lip-1, gpcp-1, C18B12.4, C33A11.2, klc-2, snb-1, syx-2, siah-1, zer-1, arx-2, mig-2, hif-1, rho-1, unc-2, trk-1, egl-27, mbk-2, nipi-3,
unc-9, sar-1, glc-3, nhr-49, cls-3, nhr-6, ark-1, unc-51, pkc-1, rab-11.1, tpa-1, pfn-1, unc-7, atf-7, let-607, nsf-1, ippk-1, ppm-2, gbb-1, sao-1, fath-1, toca-1, lin-45, dct-1, gpa-7,
trp-2, spk-1, rab-5, F10E7.9, sek-1, ubc-8, lin-59, cdc-42, dpy-23, pde-3, sax-1, rab-6.2, sma-9, ldb-1, cha-1
